transmission of nerve impulse
Homo sapiens, Harmonizome dataset GO Biological Process Annotations

The neurological system process in which a signal is transmitted through the nervous system by synaptic transmission and the sequential electrochemical polarization and depolarization that travels across the membrane of a nerve cell (neuron) in response to stimulation. (Gene Ontology, GO_0019226)

Link: http://amigo.geneontology.org/amigo/term/GO:0019226
Set type: biological process
Association: gene-biological process associations from curated gene annotations
Measurement: association by literature curation

Genes (17):
DRD1 GRM7 S1PR1 DMRT3 NFASC PAFAH1B1 DRD5 CACNG4 CACNA1A CACNG2 SPTBN4 OTOA KCNQ2 SOD1 CNTNAP2 CHRM5 JAM3
